microRNA set: GO0001958 endochondral ossification
Species: Mus musculus
Database: miEAA, miRWalk GO mature

microRNAs (30):
- mmu-miR-106b-5p
- mmu-miR-122-5p
- mmu-miR-133a-3p
- mmu-miR-135a-5p
- mmu-mir-137
- mmu-miR-141-3p
- mmu-miR-149-5p
- mmu-miR-15a-5p
- mmu-miR-17-5p
- mmu-miR-200a-3p
- mmu-miR-204-5p
- mmu-miR-205-5p
- mmu-miR-20a-5p
- mmu-miR-211-5p
- mmu-miR-217-5p
- mmu-miR-218-5p
- mmu-miR-223-3p
- mmu-miR-23a-3p
- mmu-miR-24-3p
- mmu-miR-26a-5p
- mmu-miR-27b-3p
- mmu-miR-2861
- mmu-miR-29a-3p
- mmu-miR-29b-3p
- mmu-miR-30c-5p
- mmu-miR-324-3p
- mmu-miR-338-3p
- mmu-miR-34b-5p
- mmu-miR-34c-5p
- mmu-miR-758-3p
